Crotalus atrox: curated Gene Ontology annotations
Source: UniProt-GOA
Evidence codes: EXP inferred from experiment; IDA direct assay; ISS sequence or structural similarity; NAS non-traceable author statement

protein maturation (biological process, GO:0051604)
- QPCT (Glutaminyl-peptide cyclotransferase): involved in, ISS

venom-mediated disruption of extracellular matrix in another organism (biological process, GO:0044523)
- A4PBQ9 (Zinc metalloproteinase-disintegrin-like VAP2A): involved in, IDA PMID:30695027

venom-mediated fibrinogenolysis (biological process, GO:0044485)
- P0DJ42 (Snake venom metalloproteinase crotalin): involved in, IDA in interaction with taxon 9606 PMID:11776320

venom-mediated hemorrhage (biological process, GO:0044358)
- A4PBQ9: involved in, IDA PMID:30695027
- P0DJ42: involved in, IDA in interaction with taxon 9606 PMID:11776320

venom-mediated suppression of platelet aggregation (biological process, GO:0044477)
- A4PBQ9: involved in, IDA PMID:30695027
- P0DJ42: involved in, IDA in interaction with taxon 9606 PMID:11776320

L-amino-acid oxidase activity (molecular function, GO:0001716)
- P56742 (L-amino-acid oxidase apoxin-1): enables, EXP PMID:9083096; enables, IDA PMID:10727211

glutaminyl-peptide cyclotransferase activity (molecular function, GO:0016603)
- QPCT: enables, ISS

identical protein binding (molecular function, GO:0042802)
- Q9DGB9 (Zinc metalloproteinase-disintegrin-like VAP1): enables, IDA PMID:16688218; enables, IDA PMID:9196035

metalloendopeptidase activity (molecular function, GO:0004222)
- P0DJ42: enables, IDA (has input UniProtKB:P07359; has input UniProtKB:P04275) PMID:11776320

metallopeptidase activity (molecular function, GO:0008237)
- A4PBQ9: enables, IDA PMID:30695027

protein homodimerization activity (molecular function, GO:0042803)
- Q9DGB9: enables, IDA PMID:9196035; enables, IDA PMID:16688218

serine-type endopeptidase activity (molecular function, GO:0004252)
- Q9PRW4 (Alpha-fibrinogenase A1): enables, IDA PMID:8024586
- Q9PRW3 (Alpha-fibrinogenase A2): enables, IDA PMID:8024586
- Q9PRW2 (Alpha-fibrinogenase A3): enables, IDA PMID:8024586

thioredoxin-dependent peroxiredoxin activity (molecular function, GO:0140824)
- P0CV91 (Peroxiredoxin-4): enables, ISS

zinc ion binding (molecular function, GO:0008270)
- Q9DGB9: enables, IDA PMID:16688218
- QPCT: enables, ISS

extracellular region (cellular component, GO:0005576)
- Q91401 (Snake venom metalloproteinase atroxase): located in, EXP PMID:7893150
- Q9PRW4: located in, IDA PMID:8024586
- P0C7S6 (Bradykinin-potentiating peptide POL-236): located in, EXP PMID:19371136; located in, EXP PMID:3831966
- Q9PRW3: located in, IDA PMID:8024586
- P68520 (Disintegrin crotatroxin): located in, EXP PMID:19371136; located in, EXP PMID:18387648; located in, EXP PMID:8419314
- P0CV90 (Snake venom serine protease homolog): located in, EXP PMID:19371136
- Q9PRW2: located in, IDA PMID:8024586
- Q90282 (Zinc metalloproteinase-disintegrin-like VAP2B): located in, EXP PMID:7733877
- P0DTB7 (Snake venom metalloproteinase CatroxMP-II): located in, EXP PMID:29761254
- A4PBQ9: located in, EXP PMID:17497365; located in, EXP PMID:9578458
- P34182 (Zinc metalloproteinase/disintegrin): located in, EXP PMID:19371136; located in, EXP PMID:9637732
- P0CV87 (C-type natriuretic peptide): located in, EXP PMID:19371136
- P21963 (C-type lectin Cal): located in, EXP PMID:1989986
- P56742: located in, EXP PMID:9083096; located in, IDA PMID:10727211
- Q8UVZ7 (Basic phospholipase A2 homolog Cax-K49): located in, EXP PMID:11594738; located in, EXP PMID:19371136

host extracellular region (cellular component, GO:0043655)
- P0DJ42: located in, NAS PMID:11776320

mitochondrial inner membrane (cellular component, GO:0005743)
- MT-CYB (Cytochrome b): located in, ISS
